JARID2 20075857 ChIP-Seq MESCs Mouse
Mus musculus, Enrichr library ChEA 2022

Study: PMID:20075857
Set type: target genes near binding peaks of a transcription factor in ChIP experiments
Resource: https://maayanlab.cloud/chea3/

Genes (1055):
Abhd15, Abtb2, Ccr9, Adamts2, Adamts1, Adamts5, Adcy1, Adcy5, Adcy8, Adm, Adora1, Adra1d, Adra2a, Adra2b, Adra2c, Adrb1, Agrp, Ajap1, Ak5, Aldh1a2, Aldh1a3, Aloxe3, Alx1, Alx3, Alx4, Amigo1,
Amn, Ankrd33b, Ano1, Apba1, Apba2, Aqp5, Arg2, Arhgap10, Arhgap6, Arhgdig, Arsb, Arx, Ascl1, Ascl2, Bnc1, Astn2, Atf3, Atoh1, Atoh8, Atp1a3, Atp6v0d1, Atp8b1, Atpaf1, Atxn1, Avpr1a,
B3gat2, B4galnt2, Barhl2, Barx1, Barx2, Bcan, Bcl11a, Bcl11b, Bcl2, Bet1l, Bhlha9, Bhlhe22, Bhlhe23, Bhlhe41, Bmi1, Bmp1, Bmp10, Bmp2, Bmp3, Bmp6, Bmp7, Bsx, Bub3, C1ql1, C1ql2,
C1ql3, C1qtnf4, C2cd4a, C2cd4d, Cacna1g, Cacna1i, Cacna2d3, Cacnb2, Cacnb4, Cacng4, Cadm3, Caln1, Camk2b, Card10, Casz1, Cbln1, Cbln2, Cbln4, Cbx4, Cbx8, Ccnd2, Ccno, Cd244a, Cd70, Cd83,
Cdc50b, Cdh11, Cdh13, Cdh22, Cdh4, Cdh6, Cdh8, Cdk5r2, Cdkn1c, Cdkn2a, Cdkn2d, Cdx2, Cebpa, Ch25h, Chat, Chrm3, Chrm4, Chst1, Chst11, Chst15, Chst2, Chst8, Cilp2, Cimap1b, Cldn23,
Cldn3, Cnih3, Cnr1, Coch, Col14a1, Col19a1, Col27a1, Col2a1, Col4a1, Col4a2, Comp, Corin, Cpeb1, Cpm, Cpne2, Cpsf1, Cpt1c, Crabp1, Crhr1, Crlf1, Cryzl1, Csf2ra, Csmd1, Ctdspl, Cxcl12,
Cxcl14, Cxcr4, Cygb, Cyp1b1, Cyp24a1, Cyp26a1, Cyp26b1, Cyp26c1, Cyp27b1, Cyp46a1, Dach1, Dbx1, Ddn, Dgki, Dhh, Dio3, Dlgap2, Dlk1, Dll1, Dll4, Dlx1, Dlx2, Dlx3, Dlx4, Dlx5,
Dlx6, Dmbx1, Dmrt2, Dmrt3, Dmrta2, Dnaja4, Dnajc22, Dnase1, Doc2b, Dock10, Dok6, Dpf3, Dph1, Dpp10, Dpp6, Dpys, Drd4, Drd5, Dscaml1, Dsp, Dtx4, Duox2, Duoxa2, Dusp26, Dusp4,
Dusp8, Ebf1, Ebf2, Ece1, Ecel1, Eef1a2, Efhd1, Efna3, Efna5, Egfr, Egln3, Egr2, Egr3, Egr4, Eif4enif1, Elfn1, Elfn2, Elovl3, Elovl4, Emilin3, Emx1, Emx2, En1, En2, Entpd2,
Eomes, Epas1, Nbl1, Epha10, Epha5, Epha8, Ephb1, Erbb4, Esrrb, Esx1, Etv4, Evx1, Evx2, Eya4, Fam131b, Fam163a, Fam181b, Fam43b, Fam53b, Farp1, Fat4, Fbll1, Fbn1, Fbn2, Fbxl3,
Fbxl8, Fcrlb, Fermt1, Fev, Fezf1, Fezf2, Fgf12, Fgf3, Fgf5, Fgf8, Fgf9, Fgfr2, Fgfr3, Fhdc1, Fhod1, Fibcd1, Fjx1, Fkbp10, Fli1, Flnc, Flrt2, Flt1, Flt3, Flt4, Foxa1,
Foxa2, Foxb1, Foxb2, Foxc1, Foxc2, Foxd1, Foxd2, Foxd3, Foxd4, Foxe1, Foxe3, Foxf2, Foxi2, Foxi3, Foxl1, Foxl2, Foxp2, Foxq1, Fras1, Frem2, Frzb, Fst, Fstl4, Fut4, Fzd1,
Fzd2, Fzd8, Fzd9, Gabbr2, Gabra1, Gabra2, Gad1, Gad2, Gadd45g, Galnt12, Galnt3, Galr1, Gas1, Gata2, Gata3, Gata5, Gata6, Gbf1, Gbx1, Gbx2, Gcnt4, Gdf15, Gdf6, Gdf7, Gdnf,
Gfi1, Gfra1, Gfra2, Gfra4, Ghr, Ghrl, Ghsr, Glis1, Glis3, Gmeb2, Gnal, Gnas, Gng4, Gorasp2, Gp1bb, Gpc6, Gpm6b, Gpr156, Gpr25, Gpr27, Gpr3, Gpr50, Gpr83, Gpr88, Gramd1b,
Grb10, Greb1l, Grem1, Grid1, Grid2, Grid2ip, Grin2a, Grin2c, Grin3a, Grm6, Grm7, Grm8, Grwd1, Gsc, Gsc2, Gsg1l, Gsx1, Gsx2, Hand1, Hand2, Hapln2, Hapln4, Hcn4, Helt, Hes7,
Hhipl1, Hic1, Hivep2, Hlx, Hmga2, Hmgn3, Hmx1, Hmx2, Hmx3, Hnf1b, Homer2, Hopx, Hoxa10, Hoxa11, Hoxa13, Hoxa2, Hoxa3, Hoxa4, Hoxa5, Hoxa6, Hoxa7, Hoxa9, Hoxb2, Hoxb3, Hoxb4,
Hoxb5, Hoxb6, Hoxb7, Hoxb8, Hoxc10, Hoxc11, Hoxc12, Hoxc5, Hoxc6, Hoxc8, Hoxc9, Hoxd1, Hoxd10, Hoxd11, Hoxd12, Hoxd13, Hoxd3, Hoxd8, Hoxd9, Hpse2, Hr, Hrh3, Hrk, Hs3st2, Hs3st3a1,
Hs3st3b1, Hs3st5, Hs6st2, Hsf4, Hspa2, Htr1a, Htr1b, Htr3a, Htr6, Htra1, Htra4, Ier5, Ifna13, Igdcc3, Igf2, Igfbp4, Igfbp5, Igsf21, Ihh, Ikzf1, Ikzf3, Ikzf4, Il15ra, Insl3, Insm1,
Insm2, Insrr, Irf2, Irf5, Irs1, Irx1, Irx2, Irx3, Irx4, Irx5, Irx6, Isl1, Isl2, Islr2, Ism1, Itga1, Itpkb, Itpripl2, Jakmip3, Jph1, Jun, Kazald1, Kcna1, Kcna2, Kcna3,
Kcna6, Kcnc1, Kcnc2, Kcnc4, Kcnd3, Kcng3, Kcnj3, Kcnj4, Kcnk12, Kcnk13, Kcnk2, Kcnk4, Kcnk6, Kcnk9, Kcnmb4, Kcnq4, Kcnq5, Kcns1, Kcns3, Kctd1, Kctd12, Kctd8, Kif1a, Kif21a, Kif26a,
Kif26b, Kiss1r, Kl, Klf14, Klhdc8a, Klhl29, Mafa, Krt1, Lad1, Lbx1, Lef1, Lhfpl2, Lhfpl3, Lhx1, Lhx2, Lhx3, Lhx4, Lhx5, Lhx6, Lhx8, Lhx9, Lifr, Lin7a, Lingo2, Tbx1,
Lmo2, Lmo4, Lmx1a, Lmx1b, Lox, Lrat, Lrch4, Lrfn2, Lrfn5, Lrg1, Lrig3, Lrp3, Lrp6, Lrrc26, Lrrc38, Lrrc7, Lrrc8c, Lrrfip1, Lrrn2, Lrrtm1, Ltbp2, Ltk, Lypd1, Lyzl4, Mab21l1,
Mab21l2, Maf, Mafb, Mamdc4, Maml3, Map2k7, Map3k5, Mapk12, Mapk15, Ebf3, Mark1, Matn4, Mdga1, Mdga2, Mecom, Med12l, Med9, Mef2d, Meis1, Meis2, Meox2, Metrnl, Mex3b, Mfhas1, Mfsd2a,
Mgll, Mixl1, Mkx, Mmp15, Mn1, Mnx1, Mpped1, Mrc2, Msi1, Msx1, Msx2, Mto1, Myb, Myl7, Myrip, Naaladl1, Nags, Nans, Nat8l, Ncf2, Ndufc2, Nefl, Nefm, Nell1, Nell2,
Nes, Neurod2, Neurog1, Neurog2, Nfatc1, Nfe2, Nfia, Nfix, Ngef, Ngf, Nhlh2, Nhs, Nhsl2, Nkd1, Nkpd1, Nkx1-2, Nkx2-1, Nkx2-2, Nkx2-3, Nkx2-4, Nkx2-5, Nkx2-6, Nkx3-2, Nkx6-1, Nkx6-2,
Nlgn1, Nog, Nol4, Nos1ap, Npas1, Npas2, Npas3, Npbwr1, Npdc1, Nppc, Npr1, Npr3, Nptx1, Nptxr, Nr2e1, Nr2f1, Nr2f2, Nr3c2, Nr4a3, Nr5a1, Nrg3, Nrn1, Nrp1, Nrp2, Nsg1,
Nsun4, Nt5e, Ntf3, Ntn1, Ntng1, Ntng2, Ntrk1, Ntrk2, Ntrk3, Nucb1, Nxph1, Nxph3, Ocln, Olig1, Olig2, Olig3, Onecut1, Onecut2, Onecut3, Oprd1, Osbpl6, Osr1, Osr2, Otop1, Otp,
Otx1, Ovol1, Oxtr, P4ha2, Pappa, Paqr9, Parp8, Pax1, Pax2, Pax3, Pax5, Pax6, Pax7, Pax8, Pax9, Pbx3, Pcdh1, Pcdh10, Pcdh17, Pcdh7, Pcdh8, Pcdha11, Pcdhac1, Pcdhac2, Pcdhga10,
Pcdhga11, Pcdhga12, Pcdhga8, Pcdhgb4, Pcdhgb6, Pcdhgb7, Pcsk5, Pdcd6, Pde10a, Pde1b, Pde3a, Pde3b, Pdgfra, Pdia2, Pdlim2, Pfdn4, Pgr, Phldb1, Phox2a, Phox2b, Phpt1, Pi16, Pik3c2b, Pitpnm3, Pitx1,
Pitx2, Pitx3, Pkdcc, Pknox2, Pkp1, Plat, Plbd1, Plcl1, Plekhg3, Plekhh2, Plekhh3, Plin5, Plk2, Plk5, Plxna4, Plxnc1, Plxnd1, Podn, Polg, Pou3f1, Pou3f2, Pou3f3, Pou4f2, Pou4f3, Pparg,
Ppl, Ppm1h, Ppm1l, Ppp1r16b, Ppp1r3d, Ppp1r3g, Ppp2r2c, Prdm12, Prdm13, Prdm16, Prdm6, Prdm8, Prep, Prkag2, Prkar1b, Prkce, Prkch, Prkg2, Rax, Prok2, Prokr2, Prox1, Prph, Prr18, Prr7,
Prrx1, Prrx2, Prss12, Prtg, Ptf1a, Ptger3, Ptger4, Pth1r, Ptpre, Ptprm, Ptprs, Ptprt, Ptpru, Ptx3, Qrfpr, Rab11fip4, Rad23a, Rara, Rasd2, Rasef, Rasgrf1, Rassf10, Rbm24, Rbpjl, Reln,
Repin1, Ret, Rftn1, Rfx4, Rgl3, Rgmb, Rgs10, Rgs11, Rgs7bp, Rhobtb1, Rims1, Cck, Ripply2, Rnf217, Rprml, Rrad, Rreb1, Rsph9, Rspo1, Rsrc1, Rtn4rl1, Rtn4rl2, Runx1, Runx1t1, S1pr5,
Sall3, Samd5, Scamp3, Scarf2, Scn4b, Scn5a, Scrt1, Sdk2, Sel1l3, Sele, Sema3f, Sema4b, Sema5b, Sema6a, Sema7a, Serinc2, Sertad4, Sez6, Sez6l, Sfi1, Sfrp5, Sftpc, Sp5, Sgcb, Sgpp1, Sh3bp5l,
Sh3rf3, Shc3, Shc4, She, Shh, Shisa3, Shisa6, Shox2, Siah2, Sidt1, Sim1, Sim2, Six1, Six2, Six3, Six6, Slc18a3, Slc1a2, Slc22a23, Slc24a4, Slc25a21, Slc25a28, Slc26a4, Slc30a3, Slc32a1,
Slc33a2, Slc35d3, Slc39a8, Slc41a2, Slc4a4, Slc6a11, Slc6a17, Slc6a2, Slc7a2, Slc8a3, Slc9a2, Slc9a5, Slco3a1, Slco5a1, Slit1, Slit2, Slitrk3, Slitrk5, Smad6, Smarca2, Smoc2, Snph, Sntb1, Sobp, Sod3,
Sorcs3, Sost, Sox1, Sox10, Sox11, Sox14, Sox17, Sox18, Sox21, Sox3, Sox30, Sox4, Sox8, Sox9, Sp8, Sp9, Spata18, Speg, Sphk1, Spock2, Spock3, Spon1, Spsb4, Srd5a2, Sstr1,
Sstr2, Sstr4, St3gal1, St3gal6, St6galnac5, St8sia2, St8sia5, St8sia6, Stk39, Supv3l1, Sv2c, Svep1, Sypl2, Syt12, Syt2, Syt6, Tacr2, Tal1, Tbc1d1, Tbc1d30, Tbr1, Tbx15, Tbx18, Tbx2, Tbx20,
Tbx4, Tbx5, Tcf21, Tchh, Tdrd6, Tekt1, Tesc, Tgfbr3, Thbd, Thsd7b, Tinagl1, Tlx1, Tlx2, Tlx3, Tm6sf1, Tmed7, Tmem114, Tmem120b, Tmem125, Tmem132c, Tmem132d, Tmem132e, Tmem151a, Tmem151b, Tmem163,
Tmem229a, Tmem229b, Tmem52, Tmem59l, Tmtc1, Tnfaip2, Tnxb, Tpm1, Tradd, Trafd1, Trank1, Trhde, Trim67, Trim9, Trio, Trpm2, Tulp1, Twist1, Twist2, Tymp, Ube2c, Ucn, Unc5b, Uncx, Uts2r,
Vash2, Vav3, Vax1, Vax2, Vgll2, Vipr1, Vopp1, Vsig8, Vstm2b, Vsx1, Vsx2, Vwa2, Vwa5b2, Vwc2, Wif1, Wnk2, Wnt1, Wnt10a, Wnt10b, Wnt11, Wnt16, Wnt2b, Wnt3, Wnt3a, Wnt4,
Wnt5a, Wnt5b, Wnt6, Wnt7a, Wnt7b, Wnt9a, Wt1, Xylb, Yaf2, Zar1, Zbtb16, Zbtb42, Zbtb7b, Zbtb7c, Zdhhc14, Zeb2, Zfhx4, Zfpm2, Zhx2, Zic1, Zic2, Zic4, Zmiz1, Zmiz2, Znrf4,
Zpbp2, Sp2, Zswim6
